Organism: Mus musculus
Source: miEAA, GO Annotations indirect mature

microRNAs (7):
- mmu-miR-324-3p
- mmu-miR-24-3p
- mmu-miR-181a-5p
- mmu-miR-17-5p
- mmu-miR-301b-3p
- mmu-miR-340-5p
- mmu-miR-9-5p

microRNA set: organelle membrane contact site (GO:0044232)
